PRKCZ (protein kinase C zeta)
Homo sapiens, KEA3, Cheng.KSIN library

Content: kinase-substrate interactions compiled by Cheng and colleagues

Substrates (67):
- YWHAH (tyrosine 3-monooxygenase/tryptophan 5-monooxygenase activation protein eta)
- ADD2 (adducin 2)
- PSMA6 (proteasome 20S subunit alpha 6)
- NCF1 (neutrophil cytosolic factor 1)
- RAB14 (RAB14, member RAS oncogene family)
- GSN (gelsolin)
- PDC (phosducin)
- MARK3 (microtubule affinity regulating kinase 3)
- ANXA2 (annexin A2)
- TRIP10 (thyroid hormone receptor interactor 10)
- RPS6KB2 (ribosomal protein S6 kinase B2)
- AQP9 (aquaporin 9)
- PPP1R14A (protein phosphatase 1 regulatory inhibitor subunit 14A)
- HNRNPK (heterogeneous nuclear ribonucleoprotein K)
- TRAF2 (TNF receptor associated factor 2)
- IKBKB (inhibitor of nuclear factor kappa B kinase subunit beta)
- ADD1 (adducin 1)
- ASAP2 (ArfGAP with SH3 domain, ankyrin repeat and PH domain 2)
- NR1H4 (nuclear receptor subfamily 1 group H member 4)
- ZYX (zyxin)
- PPP1R13L (protein phosphatase 1 regulatory subunit 13 like)
- CTTN (cortactin)
- GEM (GTP binding protein overexpressed in skeletal muscle)
- ASAP3 (ArfGAP with SH3 domain, ankyrin repeat and PH domain 3)
- PTEN (phosphatase and tensin homolog)
- SPAG7 (sperm associated antigen 7)
- CASP9 (caspase 9)
- SF3B1 (splicing factor 3b subunit 1)
- BFAR (bifunctional apoptosis regulator)
- HCLS1 (hematopoietic cell-specific Lyn substrate 1)
- RELA (RELA proto-oncogene, NF-kB subunit)
- STUB1 (STIP1 homology and U-box containing protein 1)
- HLCS (holocarboxylase synthetase)
- DDB1 (damage specific DNA binding protein 1)
- LARP1 (La ribonucleoprotein 1, translational regulator)
- IRF3 (interferon regulatory factor 3)
- CBL (Cbl proto-oncogene)
- NCOA3 (nuclear receptor coactivator 3)
- HABP4 (hyaluronan binding protein 4)
- MYH10 (myosin heavy chain 10)
- NREP (neuronal regeneration related protein)
- FGR (FGR proto-oncogene, Src family tyrosine kinase)
- RPS6KA2 (ribosomal protein S6 kinase A2)
- STK11 (serine/threonine kinase 11)
- STIP1 (stress induced phosphoprotein 1)
- IRS1 (insulin receptor substrate 1)
- SRXN1 (sulfiredoxin 1)
- SRSF1 (serine and arginine rich splicing factor 1)
- SP1 (Sp1 transcription factor)
- ARID3A (AT-rich interaction domain 3A)
- NASP (nuclear autoantigenic sperm protein)
- BAX (BCL2 associated X, apoptosis regulator)
- CSDE1 (cold shock domain containing E1)
- MTA1 (metastasis associated 1)
- UBB (ubiquitin B)
- WWC1 (WW and C2 domain containing 1)
- CHAT (choline O-acetyltransferase)
- TRIP6 (thyroid hormone receptor interactor 6)
- ANKS1A (ankyrin repeat and sterile alpha motif domain containing 1A)
- DAXX (death domain associated protein)
- TDP2 (tyrosyl-DNA phosphodiesterase 2)
- MAPT (microtubule associated protein tau)
- TRIM28 (tripartite motif containing 28)
- SNRNP70 (small nuclear ribonucleoprotein U1 subunit 70)
- YWHAB (tyrosine 3-monooxygenase/tryptophan 5-monooxygenase activation protein beta)
- RUVBL2 (RuvB like AAA ATPase 2)
- MARK2 (microtubule affinity regulating kinase 2)
